# regulation of cellular component organization

Organism: Homo sapiens
Source: Gene Ontology annotations
Aspect: biological process
Further genes annotated only to more specific terms: 2447
Evidence codes: ISS sequence or structural similarity

Any process that modulates the frequency, rate or extent of a process involved in the formation, arrangement of constituent parts, or disassembly of cell structures, including the plasma membrane and any external encapsulating structures such as the cell wall and cell envelope.

Genes annotated directly (1):
- STK38L (serine/threonine kinase 38 like): involved in, ISS

Identifier: GO:0051128
Synonyms: regulation of cellular component organisation
Parent terms: is a regulation of cellular process
Regulates: regulates cellular component organization
Child terms with annotated genes: regulation of cell growth (364); regulation of membrane disassembly (1); regulation of very-low-density lipoprotein particle remodeling (8); regulation of endocytosis (301); regulation of cell projection organization (601); regulation of organelle organization (1130); regulation of plasma lipoprotein oxidation (2); regulation of protein-containing complex disassembly (116); regulation of protein-containing complex assembly (392); regulation of intermediate filament polymerization or depolymerization (1); regulation of centrosome cycle (59); regulation of synapse organization (298); negative regulation of cellular component organization (728); positive regulation of cellular component organization (1040); regulation of syncytium formation by plasma membrane fusion (68); regulation of phospholipid translocation (5); regulation of erythrocyte enucleation (1); regulation of inclusion body assembly (22); regulation of chylomicron remodeling (3); regulation of cell-substrate junction organization (76); regulation of hyaluranon cable assembly (3); regulation of postsynaptic membrane organization (6); regulation of synaptic vesicle membrane organization (21); regulation of cell junction assembly (258); regulation of chromatin organization (34); regulation of supramolecular fiber organization (356); regulation of extracellular matrix organization (77); regulation of iron-sulfur cluster assembly (1); regulation of adherens junction organization (5); regulation of plasma membrane organization (15); regulation of fusion of virus membrane with host plasma membrane (1); regulation of tight junction disassembly (5); regulation of membrane invagination (15); regulation of presynaptic active zone assembly (1); regulation of blood microparticle formation (2)
